Set: SUM NEUTROPHIL EOSINOPHIL COUNTS
Species: Homo sapiens
Database: Enrichr library GWAS Catalog 2025
Set type: genes mapped to variants associated with a trait
Resource: https://www.ebi.ac.uk/gwas

Genes (101):
- ABCA7 (ATP binding cassette subfamily A member 7)
- ABO (ABO, alpha 1-3-N-acetylgalactosaminyltransferase and alpha 1-3-galactosyltransferase)
- ACKR1 (atypical chemokine receptor 1 (Duffy blood group))
- ACKR2 (atypical chemokine receptor 2)
- ACVR1B (activin A receptor type 1B)
- ADGRL4 (adhesion G protein-coupled receptor L4)
- AHI1 (Abelson helper integration site 1)
- ARHGAP23 (Rho GTPase activating protein 23)
- ARK2N (arkadia (RNF111) N-terminal like PKA signaling regulator 2N)
- ATXN1 (ataxin 1)
- AZIN1 (antizyme inhibitor 1)
- BCL2L13 (BCL2 like 13)
- CA11 (carbonic anhydrase 11 (inactive))
- CCDC125 (coiled-coil domain containing 125)
- CD300LF (CD300 molecule like family member f)
- CDK6 (cyclin dependent kinase 6)
- CHD7 (chromodomain helicase DNA binding protein 7)
- CHSY1 (chondroitin sulfate synthase 1)
- COQ8A (coenzyme Q8A)
- CREB5 (cAMP responsive element binding protein 5)
- CRHR1 (corticotropin releasing hormone receptor 1)
- CRK (CRK proto-oncogene, adaptor protein)
- CSF3 (colony stimulating factor 3)
- CSF3R (colony stimulating factor 3 receptor)
- CXCL12 (C-X-C motif chemokine ligand 12)
- CXCL2 (C-X-C motif chemokine ligand 2)
- CXCL6 (C-X-C motif chemokine ligand 6)
- CXCR2 (C-X-C motif chemokine receptor 2)
- DOCK8 (dedicator of cytokinesis 8)
- EHD4 (EH domain containing 4)
- EML6 (EMAP like 6)
- ETS1 (ETS proto-oncogene 1, transcription factor)
- FADS1 (fatty acid desaturase 1)
- FADS2 (fatty acid desaturase 2)
- FAM186A (family with sequence similarity 186 member A)
- FCGR2B (Fc gamma receptor IIb)
- FLT3 (fms related receptor tyrosine kinase 3)
- GC (GC vitamin D binding protein)
- GCKR (glucokinase regulator)
- GFI1B (growth factor independent 1B transcriptional repressor)
- GLCCI1 (glucocorticoid induced 1)
- HBS1L (HBS1 like translational GTPase)
- HECTD4 (HECT domain E3 ubiquitin protein ligase 4)
- HLA-C (major histocompatibility complex, class I, C)
- HNF4A (hepatocyte nuclear factor 4 alpha)
- IFITM2 (interferon induced transmembrane protein 2)
- IL1RN (interleukin 1 receptor antagonist)
- INPP5E (inositol polyphosphate-5-phosphatase E)
- IRF8 (interferon regulatory factor 8)
- ISM2 (isthmin 2)
- ITPKA (inositol-trisphosphate 3-kinase A)
- JAML (junction adhesion molecule like)
- JMJD1C (jumonji domain containing 1C)
- LEPR (leptin receptor)
- LIPA (lipase A, lysosomal acid type)
- LYN (LYN proto-oncogene, Src family tyrosine kinase)
- MAML1 (mastermind like transcriptional coactivator 1)
- MAPK4 (mitogen-activated protein kinase 4)
- MARK4 (microtubule affinity regulating kinase 4)
- MEAK7 (MTOR associated protein MEAK7)
- MPO (myeloperoxidase)
- MYO1G (myosin IG)
- NAA38 (N-alpha-acetyltransferase 38, NatC auxiliary subunit)
- NDFIP1 (Nedd4 family interacting protein 1)
- NLRP3 (NLR family pyrin domain containing 3)
- NOSTRIN (nitric oxide synthase trafficking)
- NPC1 (NPC intracellular cholesterol transporter 1)
- PCGF3 (polycomb group ring finger 3)
- PIGL (phosphatidylinositol glycan anchor biosynthesis class L)
- PIK3R3 (phosphoinositide-3-kinase regulatory subunit 3)
- PLAUR (plasminogen activator, urokinase receptor)
- PMPCA (peptidase, mitochondrial processing subunit alpha)
- PNKD (PNKD metallo-beta-lactamase domain containing)
- PRTFDC1 (phosphoribosyl transferase domain containing 1)
- PTPN22 (protein tyrosine phosphatase non-receptor type 22)
- RAB37 (RAB37, member RAS oncogene family)
- RAD51B (RAD51 paralog B)
- RASA2 (RAS p21 protein activator 2)
- RBPMS (RNA binding protein, mRNA processing factor)
- RCBTB1 (RCC1 and BTB domain containing protein 1)
- RIN3 (Ras and Rab interactor 3)
- S1PR2 (sphingosine-1-phosphate receptor 2)
- S1PR4 (sphingosine-1-phosphate receptor 4)
- SCD5 (stearoyl-CoA desaturase 5)
- SH2B3 (SH2B adaptor protein 3)
- SLC12A7 (solute carrier family 12 member 7)
- SLC22A4 (solute carrier family 22 member 4)
- SLC25A24 (solute carrier family 25 member 24)
- SPC25 (SPC25 component of NDC80 kinetochore complex)
- STXBP6 (syntaxin binding protein 6)
- TADA2B (transcriptional adaptor 2B)
- TBC1D8 (TBC1 domain family member 8)
- TERT (telomerase reverse transcriptase)
- THADA (THADA armadillo repeat containing)
- TNFRSF10C (TNF receptor superfamily member 10c)
- TNS3 (tensin 3)
- TRAP1 (TNF receptor associated protein 1)
- UMAD1 (UBAP1-MVB12-associated (UMA) domain containing 1)
- USP50 (ubiquitin specific peptidase 50)
- VMP1 (vacuole membrane protein 1)
- ZBTB16 (zinc finger and BTB domain containing 16)
